Set: NHS-AS1
Species: Homo sapiens
Database: Enrichr library lncHUB lncRNA Co-Expression
Set type: genes whose expression correlates most with the named gene across public RNA-seq samples
Resource: https://amp.pharm.mssm.edu/lnchub/

Genes (100):
- MVP (major vault protein)
- CNDP2 (carnosine dipeptidase 2)
- PDF (peptide deformylase, mitochondrial)
- SLC13A1 (solute carrier family 13 member 1)
- SPTLC3 (serine palmitoyltransferase long chain base subunit 3)
- TRIM38 (tripartite motif containing 38)
- SULT1C4 (sulfotransferase family 1C member 4)
- CHDH (choline dehydrogenase)
- NHERF4 (NHERF family PDZ scaffold protein 4)
- LACTB2 (lactamase beta 2)
- IMPA2 (inositol monophosphatase 2)
- BLOC1S5 (biogenesis of lysosomal organelles complex 1 subunit 5)
- HOXA3 (homeobox A3)
- FHL1 (four and a half LIM domains 1)
- CYS1 (cystin 1)
- NAT8 (N-acetyltransferase 8 (putative))
- HNF1B (HNF1 homeobox B)
- SHMT1 (serine hydroxymethyltransferase 1)
- HOGA1 (4-hydroxy-2-oxoglutarate aldolase 1)
- AIFM1 (apoptosis inducing factor mitochondria associated 1)
- TMEM139 (transmembrane protein 139)
- NIT2 (nitrilase family member 2)
- CLTRN (collectrin, amino acid transport regulator)
- ETDC (embryonic testis differentiation homolog C)
- IL17RB (interleukin 17 receptor B)
- ACAD10 (acyl-CoA dehydrogenase family member 10)
- HAVCR1 (hepatitis A virus cellular receptor 1)
- TINAG (tubulointerstitial nephritis antigen)
- GGT1 (gamma-glutamyltransferase 1)
- FAHD1 (FAH domain containing oxaloacetate decarboxylase 1)
- TRABD2B (TraB domain containing 2B)
- RBP5 (retinol binding protein 5)
- CREB5 (cAMP responsive element binding protein 5)
- TPK1 (thiamin pyrophosphokinase 1)
- SLC17A3 (solute carrier family 17 member 3)
- RETREG1 (reticulophagy regulator 1)
- PPP2R3A (protein phosphatase 2 regulatory subunit B''alpha)
- TMEM140 (transmembrane protein 140)
- NOX4 (NADPH oxidase 4)
- TNFSF12-TNFSF13 (TNFSF12-TNFSF13 readthrough)
- SLC17A1 (solute carrier family 17 member 1)
- ACSM2A (acyl-CoA synthetase medium chain family member 2A)
- WWC1 (WW and C2 domain containing 1)
- DYNC2LI1 (dynein cytoplasmic 2 light intermediate chain 1)
- CDR1 (cerebellar degeneration related 1)
- PDZK1 (PDZ domain containing 1)
- MYOM3 (myomesin 3)
- SNX29 (sorting nexin 29)
- RSPH14 (radial spoke head 14 homolog)
- PKHD1 (PKHD1 ciliary IPT domain containing fibrocystin/polyductin)
- GALNT14 (polypeptide N-acetylgalactosaminyltransferase 14)
- METTL27 (methyltransferase like 27)
- RHOBTB1 (Rho related BTB domain containing 1)
- COQ9 (coenzyme Q9)
- SLC22A11 (solute carrier family 22 member 11)
- NHS (NHS actin remodeling regulator)
- RBPMS (RNA binding protein, mRNA processing factor)
- OR2AG2 (olfactory receptor family 2 subfamily AG member 2)
- AMN (amnion associated transmembrane protein)
- PKD2 (polycystin 2, transient receptor potential cation channel)
- SLC16A4 (solute carrier family 16 member 4)
- SLC3A1 (solute carrier family 3 member 1)
- KCP (kielin cysteine rich BMP regulator)
- LYG1 (lysozyme g1)
- SLC2A9 (solute carrier family 2 member 9)
- VCAM1 (vascular cell adhesion molecule 1)
- SLC22A5 (solute carrier family 22 member 5)
- GGT2P (gamma-glutamyltransferase 2, pseudogene)
- BICC1 (BicC family RNA binding protein 1)
- KANSL1L (KAT8 regulatory NSL complex subunit 1 like)
- GLYAT (glycine-N-acyltransferase)
- OCIAD2 (OCIA domain containing 2)
- SEC14L6 (SEC14 like lipid binding 6)
- BIVM (basic, immunoglobulin-like variable motif containing)
- SMTNL2 (smoothelin like 2)
- SLC22A2 (solute carrier family 22 member 2)
- FXYD2 (FXYD domain containing ion transport regulator 2)
- GGTLC2 (gamma-glutamyltransferase light chain 2)
- FXYD6-FXYD2 (FXYD6-FXYD2 readthrough)
- BBOX1 (gamma-butyrobetaine hydroxylase 1)
- LIAT1 (ligand of ATE1)
- PDZK1IP1 (PDZK1 interacting protein 1)
- TNFRSF12A (TNF receptor superfamily member 12A)
- PRSS48 (serine protease 48)
- GALNT11 (polypeptide N-acetylgalactosaminyltransferase 11)
- PREPL (prolyl endopeptidase like)
- MTRNR2L6 (MT-RNR2 like 6 (pseudogene))
- CRYZ (crystallin zeta)
- CDH6 (cadherin 6)
- ITM2B (integral membrane protein 2B)
- MACC1 (MET transcriptional regulator MACC1)
- GDA (guanine deaminase)
- CYREN (cell cycle regulator of NHEJ)
- GLIS2 (GLIS family zinc finger 2)
- TNFSF13 (TNF superfamily member 13)
- LMLN (leishmanolysin like peptidase)
- DSPP (dentin sialophosphoprotein)
- CCDC198 (coiled-coil domain containing 198)
- ITGB8 (integrin subunit beta 8)
- SLCO4C1 (solute carrier organic anion transporter family member 4C1)
